# Glycogen storage disease due to muscle and heart glycogen synthase deficiency ORPHA:137625

Organism: Homo sapiens
Source: Enrichr library Orphanet Augmented 2021
Set type: genes associated with a disease
Resource: http://www.orphadata.org/

Genes (101):
ZNF768 THAP4 GPS1 CS NCLN LMF2 GYS1 BCKDK VARS1 WDR24 ZC3H3 CIZ1 AKT1S1 MED24 PTPA SCAF1 MAP3K6 SRM VAC14 SGTA DVL2 AAAS ADAM15 TMEM214 PTGES2
NDOR1 CLUH INPPL1 POLRMT LONP1 TAB1 MEN1 ANKRD52 PTPN23 PROB1 CPTP INTS1 FAM234A ZBTB45 MYBBP1A GBF1 ANAPC2 PEX14 GPAA1 ALDOA MAP2K2 P4HB RAVER1 EDC4 TRIM28
GAPDH RAB1B DAPK3 RCC1L TELO2 PSMD3 SLC26A6 SARS2 ARHGDIA FAAP100 TAF6 PCNX3 SCRIB CPSF1 RNF123 CLPTM1 DNAJC11 GANAB GLI4 SCYL1 PDLIM7 TMEM201 FLII OGDH ATP13A1
PRRC2A BAG6 UBA1 CAPNS1 FPGS BCAT2 PRKCSH PKM ACO2 TMEM184B USP5 IPO13 ATAD3A HSF1 CEP131 CUL7 EIF4G1 BOP1 SLC4A2 CDK16 HGH1 TESK1 IPO4 MAST2 ZNF865
TRAF7
